Organism: Rattus norvegicus
Source: Gene Ontology annotations
Aspect: cellular component
Evidence codes: IEA electronic annotation; ISO sequence orthology

Genes annotated directly (1):
- App (amyloid beta precursor protein): part of, IEA; ISO

GO term: amyloid-beta complex
Protein complex involved in modulation of signaling and synaptic function in the brain, predominantly in the cerebral cortex and hippocampus. Forms dimers and multimers of amyloid beta peptide 40 and peptide 42 (proteolytic cleavage products of amyloid beta A4 protein, also known as amyloid beta precursor protein). Mostly found in the extracellular space with a proportion occurring as membrane-bound species. Influences synaptic plasticity through various receptors, mediates dendritic spine loss leading to decreased synapse density, inhibits long-term potentiation (LTP) and enhances long-term depression (LTD). Soluble multimeric form is the main pathogenic species linked to Alzheimer's disease.
Identifier: GO:0106003
Synonyms: Abeta complex; amyloid beta complex; beta amyloid complex; beta-amyloid complex; betaA complex
Parent terms: is a protein-containing complex
